Organism: Homo sapiens
Source: Enrichr library GO Biological Process 2026
Set type: genes annotated to a Gene Ontology biological process
Resource: http://www.geneontology.org/

Genes (25):
CEBPA FER STAT3 IL6ST JAK1 NFKB1 SOCS3 SMAD4 IL6R CTR9 IL6 RELA SPI1 SELPLG SRC PTGIS ST3GAL6 ST18 JAK2 SBNO2 CRIPTO FCAR PID1 PTPRT PHB1

Gene list: Cellular Response to Interleukin-6 (GO:0071354)
